U6 snRNA (adenine(43)-N6)-methyltransferase activity
Macaca mulatta, Gene Ontology annotations

Catalysis of the reaction: adenosine in U6 snRNA + S-adenosyl-L-methionine = H+ + N(6)-methyladenosine in U6 snRNA + S-adenosyl-L-homocysteine.

Identifier: GO:0120048
Synonyms: U6 snRNA m(6)A methyltransferase activity
Parent terms: is a snRNA methyltransferase activity
Aspect: molecular function
Evidence codes: IBA biological aspect of ancestor; IEA electronic annotation

Genes annotated directly (1):
- METTL16 (methyltransferase 16, RNA N6-adenosine): enables, IBA; IEA
